Set: axonemal dynein complex assembly (GO:0070286)
Species: Danio rerio
Database: FishEnrichr library GO Biological Process 2018
Set type: genes annotated to a Gene Ontology biological process

Genes (24):
- dnaaf2 (dynein axonemal assembly factor 2)
- dnah5 (dynein, axonemal, heavy chain 5)
- lrrc23 (leucine rich repeat containing 23)
- odad3 (outer dynein arm docking complex subunit 3)
- daw1 (dynein assembly factor with WD repeats 1)
- ccdc39 (coiled-coil domain 39 molecular ruler complex subunit)
- zmynd10 (zinc finger, MYND-type containing 10)
- dnah7 (dynein, axonemal, heavy chain 7)
- dnali1 (dynein, axonemal, light intermediate chain 1)
- drc1 (dynein regulatory complex subunit 1 homolog (Chlamydomonas))
- spag1a (sperm associated antigen 1a)
- dnal1 (dynein, axonemal, light chain 1)
- dnai2a (dynein, axonemal, intermediate chain 2a)
- lrriq1 (leucine-rich repeats and IQ motif containing 1)
- ccdc40 (coiled-coil domain 40 molecular ruler complex subunit)
- dnaaf19 (dynein axonemal assembly factor 19)
- ruvbl2 (RuvB-like AAA ATPase 2)
- lrrcc1 (leucine rich repeat and coiled-coil centrosomal protein 1)
- dnai2b (dynein, axonemal, intermediate chain 2b)
- dnah5l (dynein, axonemal, heavy chain 5 like)
- drc2 (dynein regulatory complex subunit 2)
- dnaaf3 (dynein axonemal assembly factor 3)
- odad1 (outer dynein arm docking complex subunit 1)
- dnai1.1 (dynein, axonemal, intermediate chain 1, paralog 1)
